Organism: Rattus norvegicus
Source: Gene Ontology annotations
Aspect: biological process
Evidence codes: IDA direct assay; IEA electronic annotation; ISO sequence orthology; ISS sequence or structural similarity; TAS traceable author statement

Genes annotated directly (7):
- Chrna1 (cholinergic receptor nicotinic alpha 1 subunit): involved in, IEA; ISO
- Chrnd (cholinergic receptor nicotinic delta subunit): involved in, IEA; ISO
- Col6a1 (collagen type VI alpha 1 chain): acts upstream of or within, ISO
- Crhr2 (corticotropin releasing hormone receptor 2): involved in, IDA PMID:21235761
- Dll1 (delta like canonical Notch ligand 1): involved in, ISS; ISO
- P2rx5 (purinergic receptor P2X 5): involved in, TAS PMID:12135987
- Vps54 (VPS54 subunit of GARP complex): involved in, ISO

GO term: skeletal muscle tissue growth
The increase in size or mass of a skeletal muscle. This may be due to a change in the fiber number or size.
Identifier: GO:0048630
Parent terms: is a developmental growth; part of skeletal muscle tissue development
